tracheal metamere
Drosophila melanogaster, FlyBase phenotype annotations (phenotypic class, or the anatomical structure affected)

Segmental subdivision of the tracheal system. The most anterior tracheal metamere corresponds to the mesothoracic segment, whereas the most posterior corresponds to abdominal segment 8.

Identifier: FBbt:00005025
Parent terms: is a segmental subdivision of organ system; part of tracheal system
Child terms with annotated genes: abdominal tracheal metamere (10); thoracic tracheal metamere (25)

Genes whose perturbation gives this phenotype (5):
- arm (armadillo): arm<2> PMID:11003840
- jing (jing): jing<3> (embryonic stage 15) PMID:21061018; jing<1> (embryonic stage 15) PMID:21061018
- pnt (pointed): pnt<E039> (embryonic stage) PMID:21061018; pnt<Δ88> (embryonic stage) PMID:21061018
- Sec61alpha (Sec61 alpha subunit): Sec61α<1> PMID:20112345
- vvl (ventral veins lacking): vvl<dfr-E82> (embryonic stage) PMID:21061018

Further genes annotated to more specific terms (29):
- apn (apnoia)
- Atg8a (Autophagy-related 8a)
- bnl (branchless)
- bs (blistered)
- Cdk8 (Cyclin-dependent kinase 8)
- comm (commissureless)
- crc (cryptocephal)
- crp (cropped)
- CycC (Cyclin C)
- dpy (dumpy)
- Eip74EF (Ecdysone-induced protein 74EF)
- esg (escargot)
- hid (head involution defective)
- Kr-h1 (Kruppel homolog 1)
- loose-caboose (loose caboose)
- Max (Max)
- mir-14 (mir-14 stem loop)
- morgue (modifier of rpr and grim, ubiquitously expressed)
- Nuak (Nuak family kinase)
- pio (piopio)
- ru (roughoid)
- Sec5 (Secretory 5)
- Set8 (SET domain containing 8)
- Sox14 (Sox box protein 14)
- sty (sprouty)
- tkv (thickveins)
- TP53INP (Tumor protein p53 inducible nuclear protein)
- Trf2 (TATA box binding protein-related factor 2)
- unpg (unplugged)
